# glomerular capillary formation

Organism: Homo sapiens
Source: miEAA, miRPathDB GO Biological process mature

microRNAs (2):
hsa-miR-34c-5p, hsa-miR-29b-3p
